Organism: Mus musculus
Source: miEAA, GO Annotations indirect mature

microRNAs (31):
mmu-miR-3086-3p, mmu-miR-374b-5p, mmu-miR-3108-5p, mmu-miR-215-5p, mmu-miR-1251-5p, mmu-miR-26a-5p, mmu-miR-140-5p, mmu-miR-143-3p, mmu-miR-124-3p, mmu-miR-5046, mmu-miR-146a-5p, mmu-miR-15a-5p, mmu-miR-142a-5p, mmu-miR-212-5p, mmu-miR-190a-5p, mmu-miR-686, mmu-miR-344d-3p, mmu-miR-296-3p, mmu-miR-340-5p, mmu-miR-410-3p, mmu-miR-1192, mmu-miR-1b-3p, mmu-miR-495-3p, mmu-miR-29b-3p, mmu-miR-5098,
mmu-miR-344e-3p, mmu-miR-154-5p, mmu-miR-24-3p, mmu-miR-369-3p, mmu-miR-129-5p, mmu-miR-541-5p

microRNA set: negative regulation of mesenchymal cell proliferation (GO:0072201)
